Organism: Homo sapiens
Source: miEAA, NPInter mature

microRNAs (1):
- hsa-miR-378a-5p

microRNA set: RABEP2
